Organism: Homo sapiens
Source: miEAA, NPInter mature

microRNAs (2):
- hsa-miR-744-3p
- hsa-miR-382-5p

microRNA set: BIRC2
